# positive regulation of transforming growth factor beta receptor signaling pathway

Organism: Macaca mulatta
Source: Gene Ontology annotations
Aspect: biological process
Evidence codes: IBA biological aspect of ancestor; IEA electronic annotation; ISS sequence or structural similarity

Any process that activates or increases the frequency, rate or extent of TGF-beta receptor signaling pathway activity.

Genes annotated directly (4):
- SDCBP (syndecan binding protein): involved in, IEA; IBA
- LRG1 (leucine rich alpha-2-glycoprotein 1): involved in, IBA; IEA
- RNF111 (ring finger protein 111): involved in, IBA
- FLCN (folliculin): involved in, IBA; ISS

Genes annotated directly: involved in, IEA (21):
- TWSG1 (twisted gastrulation BMP signaling modulator 1)
- STK11 (serine/threonine kinase 11)
- TSC22D1 (TSC22 domain family member 1)
- LOC709988
- ZEB2 (zinc finger E-box binding homeobox 2)
- NRROS (negative regulator of reactive oxygen species)
- SNW1 (SNW domain containing 1)
- MYOCD (myocardin)
- HIPK2 (homeodomain interacting protein kinase 2)
- EP300 (E1A binding protein p300)
- CREBBP (CREB binding protein)
- SMAD4 (SMAD family member 4)
- CITED2 (Cbp/p300 interacting transactivator with Glu/Asp rich carboxy-terminal domain 2)
- CDKN1C (cyclin dependent kinase inhibitor 1C)
- THBS1 (thrombospondin 1)
- MEN1 (menin 1)
- GIPC1 (GIPC PDZ domain containing family member 1)
- HSP90AB1 (heat shock protein 90 alpha family class B member 1)
- ING2 (inhibitor of growth family member 2)
- TGFB1I1 (transforming growth factor beta 1 induced transcript 1)
- FERMT1 (FERM domain containing kindlin 1)

Identifier: GO:0030511
Synonyms: positive regulation of TGF-beta receptor signaling pathway; positive regulation of TGFbeta receptor signaling pathway; positive regulation of transforming growth factor beta receptor signalling pathway; up regulation of transforming growth factor beta receptor signaling pathway; up-regulation of transforming growth factor beta receptor signaling pathway; upregulation of transforming growth factor beta receptor signaling pathway
Parent terms: is a regulation of transforming growth factor beta receptor signaling pathway; is a positive regulation of transmembrane receptor protein serine/threonine kinase signaling pathway; is a positive regulation of cellular response to transforming growth factor beta stimulus
Regulates: positively regulates transforming growth factor beta receptor signaling pathway
